Organism: Homo sapiens
Source: miEAA, GO Annotations indirect mature

microRNAs (135):
- hsa-let-7a-5p
- hsa-miR-1-3p
- hsa-miR-100-5p
- hsa-miR-106b-5p
- hsa-miR-10a-5p
- hsa-miR-122-5p
- hsa-miR-1281
- hsa-miR-1297
- hsa-miR-1305
- hsa-miR-142-3p
- hsa-miR-142-5p
- hsa-miR-143-3p
- hsa-miR-145-3p
- hsa-miR-145-5p
- hsa-miR-146a-3p
- hsa-miR-150-5p
- hsa-miR-155-5p
- hsa-miR-15a-5p
- hsa-miR-15b-5p
- hsa-miR-16-5p
- hsa-miR-17-5p
- hsa-miR-181a-5p
- hsa-miR-181b-5p
- hsa-miR-181c-5p
- hsa-miR-181d-5p
- hsa-miR-1825
- hsa-miR-185-5p
- hsa-miR-18a-3p
- hsa-miR-18a-5p
- hsa-miR-190a-3p
- hsa-miR-193b-3p
- hsa-miR-195-5p
- hsa-miR-197-3p
- hsa-miR-199a-5p
- hsa-miR-199b-5p
- hsa-miR-200a-3p
- hsa-miR-204-5p
- hsa-miR-20a-5p
- hsa-miR-20b-5p
- hsa-miR-2116-3p
- hsa-miR-2276-5p
- hsa-miR-23a-3p
- hsa-miR-23b-5p
- hsa-miR-26a-5p
- hsa-miR-26b-5p
- hsa-miR-29b-1-5p
- hsa-miR-3135a
- hsa-miR-3148
- hsa-miR-3150b-3p
- hsa-miR-3155a
- hsa-miR-3155b
- hsa-miR-3160-5p
- hsa-miR-3161
- hsa-miR-3183
- hsa-miR-3187-3p
- hsa-miR-323a-3p
- hsa-miR-335-5p
- hsa-miR-3529-3p
- hsa-miR-3606-3p
- hsa-miR-3622a-5p
- hsa-miR-3924
- hsa-miR-3978
- hsa-miR-410-3p
- hsa-miR-411-5p
- hsa-miR-424-5p
- hsa-miR-4282
- hsa-miR-4290
- hsa-miR-4423-3p
- hsa-miR-4435
- hsa-miR-4465
- hsa-miR-4469
- hsa-miR-4524a-3p
- hsa-miR-4524b-3p
- hsa-miR-4668-3p
- hsa-miR-4683
- hsa-miR-4699-3p
- hsa-miR-4701-5p
- hsa-miR-4713-5p
- hsa-miR-4714-3p
- hsa-miR-4716-5p
- hsa-miR-4723-3p
- hsa-miR-4755-3p
- hsa-miR-4766-5p
- hsa-miR-4775
- hsa-miR-4778-3p
- hsa-miR-4781-3p
- hsa-miR-4784
- hsa-miR-483-3p
- hsa-miR-484
- hsa-miR-491-5p
- hsa-miR-494-3p
- hsa-miR-497-5p
- hsa-miR-498-5p
- hsa-miR-500a-5p
- hsa-miR-501-5p
- hsa-miR-5011-5p
- hsa-miR-507
- hsa-miR-512-3p
- hsa-miR-513a-3p
- hsa-miR-513c-3p
- hsa-miR-519d-3p
- hsa-miR-532-3p
- hsa-miR-548s
- hsa-miR-557
- hsa-miR-5582-5p
- hsa-miR-5693
- hsa-miR-5697
- hsa-miR-588
- hsa-miR-590-3p
- hsa-miR-590-5p
- hsa-miR-599
- hsa-miR-6124
- hsa-miR-615-3p
- hsa-miR-642a-5p
- hsa-miR-6749-3p
- hsa-miR-6769b-3p
- hsa-miR-6795-3p
- hsa-miR-6817-3p
- hsa-miR-6822-3p
- hsa-miR-6823-5p
- hsa-miR-6826-3p
- hsa-miR-6832-5p
- hsa-miR-6845-3p
- hsa-miR-6847-5p
- hsa-miR-6873-3p
- hsa-miR-6875-3p
- hsa-miR-6888-5p
- hsa-miR-6892-3p
- hsa-miR-708-5p
- hsa-miR-7110-3p
- hsa-miR-760
- hsa-miR-8057
- hsa-miR-9-5p
- hsa-miR-92b-3p
- hsa-miR-93-5p

microRNA set: negative regulation of cytosolic calcium ion concentration (GO:0051481)
